Organism: Homo sapiens
Source: Enrichr library GeDiPNet 2023
Set type: genes associated with a disease
Resource: http://gedipnet.bicnirrh.res.in/

Genes (10):
- TNPO3 (transportin 3)
- SERPING1 (serpin family G member 1)
- IL12RB1 (interleukin 12 receptor subunit beta 1)
- MMEL1 (membrane metalloendopeptidase like 1)
- IRF5 (interferon regulatory factor 5)
- TNFSF15 (TNF superfamily member 15)
- IL12A (interleukin 12A)
- PIGT (phosphatidylinositol glycan anchor biosynthesis class T)
- SPIB (Spi-B transcription factor)
- POU2AF1 (POU class 2 homeobox associating factor 1)

Gene list: Dermatographic Urticaria
